Organism: Xenopus tropicalis
Source: Gene Ontology annotations
Aspect: cellular component
Evidence codes: IEA electronic annotation

Genes annotated directly (2):
- ctsd (cathepsin D): located in, IEA
- LOC613063 (cathepsin D-like): located in, IEA

GO term: lamellar body
A membrane-bounded organelle, specialized for the storage and secretion of various substances (surfactant phospholipids, glycoproteins and acid phosphates) which are arranged in the form of tightly packed, concentric, membrane sheets or lamellae. Has some similar properties to, but is distinct from, a lysosome.
Identifier: GO:0042599
Synonyms: lamellar granule; membrane-coating granule
Parent terms: is a secretory granule
